# protein mislocalized to plasma membrane during vegetative growth

Organism: Schizosaccharomyces pombe
Source: PomBase single-locus phenotype annotations

A cell phenotype observed in the vegetative growth phase of the life cycle in which a protein that is not normally found at the plasma membrane is observed there.

Genes whose perturbation gives this phenotype (2):
- ank1 (ankyrin repeat-containing protein): ank1delta (deletion, microscopy) PMID:37531259
- lam1 (Ragulator-Rag complex subunit Lam1): lam1-GCC-AAA (amino_acid_mutation, Not assayed or wild type, microscopy) PMID:29199950

Identifier: FYPO:0006344
Synonyms: ectopic protein localization to plasma membrane during vegetative growth; protein mislocalised to plasma membrane during vegetative growth
Parent terms: is a mislocalized protein during vegetative growth
